Rag2
Mus musculus, miEAA, TransmiR Transcription factors precursor

microRNAs (601):
mmu-mir-6919 mmu-mir-6903 mmu-mir-7036a mmu-mir-26a-1 mmu-mir-6925 mmu-mir-339 mmu-mir-7578 mmu-mir-106b mmu-mir-1843b mmu-mir-6900 mmu-mir-7688 mmu-mir-7093 mmu-mir-1839 mmu-mir-200c mmu-mir-7036b mmu-mir-669b mmu-mir-12201 mmu-mir-1958 mmu-mir-25 mmu-mir-8102 mmu-mir-6907 mmu-mir-466c-2 mmu-mir-7231 mmu-mir-6992 mmu-mir-5101
mmu-mir-7043 mmu-mir-3535 mmu-mir-6994 mmu-mir-5136 mmu-mir-7028 mmu-mir-6922 mmu-mir-7042 mmu-mir-7052 mmu-mir-8104 mmu-mir-467e mmu-mir-12185 mmu-mir-7237 mmu-mir-3068 mmu-mir-425 mmu-mir-148a mmu-mir-1199 mmu-mir-5133 mmu-mir-7663 mmu-mir-7067 mmu-mir-191 mmu-mir-669a-12 mmu-mir-28a mmu-mir-15b mmu-mir-6516 mmu-mir-669e
mmu-mir-669d-2 mmu-mir-1843a mmu-mir-7084 mmu-mir-7674 mmu-mir-500 mmu-mir-700 mmu-mir-7032 mmu-mir-669i mmu-mir-7020 mmu-mir-8100 mmu-mir-5121 mmu-mir-5622 mmu-mir-23b mmu-mir-5114 mmu-mir-7082 mmu-mir-6409 mmu-mir-193a mmu-mir-762 mmu-mir-7677 mmu-mir-7039 mmu-mir-466b-2 mmu-mir-331 mmu-mir-466b-1 mmu-mir-7077 mmu-mir-6899
mmu-mir-5104 mmu-mir-6937 mmu-mir-744 mmu-mir-718 mmu-mir-7060 mmu-mir-361 mmu-mir-467a-7 mmu-mir-466d mmu-mir-1955 mmu-mir-3113 mmu-mir-12186 mmu-mir-1970b mmu-mir-24-1 mmu-mir-7683 mmu-mir-1893 mmu-mir-12188 mmu-mir-5046 mmu-mir-5625 mmu-mir-5116 mmu-mir-669l mmu-mir-7668 mmu-mir-149 mmu-mir-3097 mmu-mir-7058 mmu-mir-6964
mmu-mir-695 mmu-mir-7027 mmu-mir-721 mmu-mir-669c mmu-mir-1949 mmu-mir-6236 mmu-mir-7647 mmu-mir-101b mmu-mir-16-2 mmu-mir-3971 mmu-mir-6999 mmu-mir-466b-6 mmu-mir-7054 mmu-mir-1938 mmu-mir-19a mmu-mir-669f mmu-mir-5623 mmu-mir-8093 mmu-mir-16-1 mmu-mir-7676-2 mmu-mir-466q mmu-mir-148b mmu-mir-6933 mmu-mir-704 mmu-mir-7675
mmu-mir-491 mmu-mir-22 mmu-mir-3062 mmu-mir-6996 mmu-mir-8107 mmu-mir-8112 mmu-mir-5098 mmu-mir-6912 mmu-mir-7659 mmu-mir-7051 mmu-mir-1945 mmu-mir-6984 mmu-mir-8109 mmu-mir-188 mmu-mir-3102 mmu-mir-17 mmu-mir-141 mmu-mir-702 mmu-mir-466g mmu-mir-7090 mmu-mir-6942 mmu-mir-6956 mmu-mir-6938 mmu-mir-6951 mmu-mir-669a-7
mmu-mir-7664 mmu-mir-8099-1 mmu-mir-6961 mmu-mir-7001 mmu-mir-760 mmu-mir-6947 mmu-mir-5103 mmu-mir-467c mmu-mir-466n mmu-mir-677 mmu-mir-505 mmu-mir-7003 mmu-mir-6538 mmu-mir-669g mmu-mir-15a mmu-mir-3087 mmu-mir-6368 mmu-mir-1970c mmu-mir-8113 mmu-mir-7086 mmu-mir-503 mmu-mir-466c-3 mmu-mir-669j mmu-mir-5627 mmu-mir-693
mmu-mir-451a mmu-mir-3620 mmu-mir-297a-2 mmu-mir-5130 mmu-mir-669a-5 mmu-mir-297a-4 mmu-mir-6541 mmu-mir-423 mmu-mir-1192 mmu-mir-92a-1 mmu-mir-6936 mmu-mir-6359 mmu-mir-6952 mmu-mir-33 mmu-mir-6418 mmu-mir-7069 mmu-mir-27b mmu-mir-12197 mmu-mir-20b mmu-mir-7657 mmu-mir-20a mmu-mir-6904 mmu-mir-12202 mmu-mir-6898 mmu-mir-7002
mmu-mir-7667 mmu-let-7g mmu-mir-7029 mmu-mir-130b mmu-mir-3058 mmu-mir-6959 mmu-mir-3077 mmu-mir-1894 mmu-mir-6977 mmu-mir-142b mmu-mir-497b mmu-mir-669a-2 mmu-mir-6539 mmu-mir-7079 mmu-mir-3075 mmu-mir-151 mmu-mir-3473f mmu-mir-12193 mmu-mir-7040 mmu-mir-6976 mmu-mir-6916 mmu-mir-7048 mmu-mir-669h mmu-mir-7046 mmu-mir-3066
mmu-mir-1967 mmu-mir-8103 mmu-mir-107 mmu-mir-6913 mmu-mir-6400 mmu-mir-5616 mmu-mir-466f-1 mmu-mir-142a mmu-mir-3473e mmu-mir-6920 mmu-mir-455 mmu-mir-1927 mmu-mir-1960 mmu-mir-1306 mmu-mir-7013 mmu-mir-7089 mmu-mir-467d mmu-mir-1932 mmu-mir-7669 mmu-mir-146b mmu-mir-6945 mmu-mir-6963 mmu-mir-669o mmu-mir-466f-2 mmu-mir-652
mmu-mir-7008 mmu-mir-707 mmu-mir-872 mmu-mir-6929 mmu-mir-669a-3 mmu-mir-697 mmu-mir-1981 mmu-mir-5113 mmu-mir-9769 mmu-mir-103-2 mmu-mir-3572 mmu-mir-7115 mmu-mir-7651 mmu-mir-5131 mmu-mir-467a-3 mmu-mir-6966 mmu-mir-297c mmu-mir-12191 mmu-mir-484 mmu-mir-6374 mmu-mir-7081 mmu-mir-706 mmu-mir-7646 mmu-mir-3084-1 mmu-mir-93
mmu-mir-363 mmu-mir-7065 mmu-mir-207 mmu-mir-128-1 mmu-mir-7083 mmu-mir-7212 mmu-mir-6968 mmu-mir-7666 mmu-mir-669p-1 mmu-mir-568 mmu-mir-326 mmu-mir-669a-11 mmu-mir-3091 mmu-mir-6970 mmu-mir-7057 mmu-mir-301a mmu-mir-7017 mmu-mir-5621 mmu-mir-3060 mmu-mir-185 mmu-mir-877 mmu-mir-7219 mmu-mir-1668 mmu-mir-7021 mmu-mir-7038
mmu-mir-504 mmu-mir-1903 mmu-mir-6962 mmu-mir-106a mmu-mir-669a-1 mmu-mir-7671 mmu-mir-1907 mmu-mir-8096 mmu-mir-7655 mmu-mir-297a-3 mmu-mir-1933 mmu-mir-671 mmu-mir-6973a mmu-mir-1936 mmu-mir-7227 mmu-mir-5122 mmu-mir-709 mmu-mir-7070 mmu-mir-297b mmu-mir-1198 mmu-mir-1950 mmu-mir-6915 mmu-mir-6967-2 mmu-mir-8114 mmu-mir-3473g
mmu-mir-7078 mmu-mir-6971 mmu-mir-467a-9 mmu-mir-669a-4 mmu-mir-7035 mmu-mir-351 mmu-mir-6917 mmu-mir-686 mmu-mir-3960 mmu-mir-8120 mmu-mir-98 mmu-mir-7b mmu-mir-32 mmu-mir-532 mmu-mir-5100 mmu-mir-103-1 mmu-mir-6948 mmu-mir-1951 mmu-mir-6979 mmu-mir-7064 mmu-mir-7074 mmu-mir-6998 mmu-mir-7653 mmu-mir-719 mmu-mir-3112
mmu-mir-7016 mmu-mir-1190 mmu-mir-92a-2 mmu-mir-467a-10 mmu-mir-3057 mmu-mir-7092 mmu-mir-7087 mmu-mir-6930 mmu-mir-7075 mmu-mir-12192 mmu-mir-7661 mmu-mir-8108 mmu-mir-3473d mmu-mir-466b-5 mmu-mir-6407 mmu-mir-3474 mmu-mir-1964 mmu-mir-1982 mmu-mir-1966 mmu-mir-7648 mmu-mir-181d mmu-mir-6910 mmu-mir-466h mmu-mir-7088 mmu-mir-7687
mmu-mir-6960 mmu-mir-6986 mmu-mir-18a mmu-mir-7a-1 mmu-mir-7059 mmu-mir-2861 mmu-mir-1934 mmu-mir-6958 mmu-mir-3103 mmu-mir-466o mmu-mir-3473a mmu-mir-5132 mmu-mir-467b mmu-mir-6931 mmu-mir-466m mmu-mir-466c-1 mmu-mir-7030 mmu-mir-3083b mmu-mir-466a mmu-mir-7091 mmu-mir-466b-4 mmu-mir-1904 mmu-mir-7665 mmu-mir-6896 mmu-mir-6918
mmu-mir-6911 mmu-mir-7119 mmu-mir-1956 mmu-mir-5134 mmu-mir-3569 mmu-mir-6345 mmu-mir-467a-6 mmu-mir-6967-1 mmu-mir-144 mmu-mir-5129 mmu-mir-101a mmu-mir-7022 mmu-mir-546 mmu-mir-5615-1 mmu-mir-1943 mmu-mir-340 mmu-mir-8094 mmu-mir-1896 mmu-mir-466b-3 mmu-mir-3084-2 mmu-mir-6946 mmu-mir-1271 mmu-mir-6399 mmu-mir-5624 mmu-mir-3109
mmu-mir-8097 mmu-mir-139 mmu-mir-7055 mmu-mir-6935 mmu-mir-30e mmu-mir-8111 mmu-mir-8101 mmu-mir-7015 mmu-mir-6943 mmu-mir-6993 mmu-mir-687 mmu-mir-7026 mmu-mir-681 mmu-mir-1946b mmu-mir-6995 mmu-mir-7061 mmu-mir-3101 mmu-mir-6997 mmu-mir-330 mmu-mir-6369 mmu-mir-7654 mmu-mir-692-3 mmu-mir-3968 mmu-mir-7019 mmu-mir-6989
mmu-mir-7023 mmu-mir-466l mmu-mir-378a mmu-mir-466b-8 mmu-mir-7037 mmu-let-7f-2 mmu-mir-669a-8 mmu-mir-8118 mmu-mir-8095 mmu-mir-7045 mmu-mir-6939 mmu-mir-6988 mmu-mir-19b-1 mmu-mir-467a-2 mmu-mir-6387 mmu-mir-7024 mmu-mir-8116 mmu-mir-466p mmu-mir-574 mmu-mir-7049 mmu-mir-7071 mmu-mir-6905 mmu-mir-1191b mmu-mir-19b-2 mmu-mir-6371
mmu-mir-466f-3 mmu-mir-1b mmu-mir-6927 mmu-mir-7063 mmu-mir-7009 mmu-mir-3618 mmu-mir-669m-2 mmu-mir-3082 mmu-mir-669a-9 mmu-mir-701 mmu-mir-219c mmu-mir-5619 mmu-mir-1929 mmu-mir-1931 mmu-mir-6932 mmu-mir-7679 mmu-mir-6902 mmu-mir-219a-1 mmu-mir-320 mmu-mir-8105 mmu-mir-6897 mmu-mir-18b mmu-mir-6957 mmu-mir-5620 mmu-mir-3094
mmu-mir-8098 mmu-mir-7116 mmu-mir-7053 mmu-mir-3092 mmu-mir-7672 mmu-mir-7670 mmu-mir-6391 mmu-mir-345 mmu-mir-3473c mmu-mir-6926 mmu-mir-598 mmu-mir-7041 mmu-mir-6955 mmu-mir-467a-8 mmu-mir-5125 mmu-mir-3086 mmu-mir-467a-1 mmu-mir-12187 mmu-mir-181c mmu-mir-3067 mmu-mir-1892 mmu-mir-3064 mmu-mir-7012 mmu-mir-342 mmu-mir-692-2
mmu-mir-669m-1 mmu-mir-5135 mmu-mir-7034 mmu-mir-6954 mmu-mir-5618 mmu-mir-1902 mmu-mir-688 mmu-mir-761 mmu-mir-322 mmu-mir-669a-6 mmu-mir-147 mmu-mir-669d mmu-mir-3076 mmu-mir-7006 mmu-mir-3095 mmu-mir-466b-7 mmu-mir-3079 mmu-mir-7656 mmu-mir-5123 mmu-mir-7073 mmu-mir-8119 mmu-let-7i mmu-mir-186 mmu-mir-501 mmu-mir-301b
mmu-mir-664 mmu-mir-6953 mmu-mir-466e mmu-mir-713 mmu-mir-130c mmu-mir-1930 mmu-mir-7085 mmu-mir-3069 mmu-mir-8106 mmu-mir-6769b mmu-mir-5104b mmu-mir-1898 mmu-mir-6921 mmu-mir-26a-2 mmu-mir-451b mmu-mir-8092 mmu-mir-6965 mmu-mir-6990 mmu-mir-7226 mmu-mir-467a-5 mmu-mir-3098 mmu-mir-30c-1 mmu-mir-26b mmu-mir-1291 mmu-mir-467a-4
mmu-mir-1947 mmu-mir-698 mmu-mir-6914 mmu-mir-7650 mmu-mir-126a mmu-mir-6991 mmu-mir-6908 mmu-mir-7033 mmu-mir-705 mmu-mir-6924 mmu-mir-7682 mmu-mir-669k mmu-mir-140 mmu-mir-128-2 mmu-mir-7031 mmu-mir-6987 mmu-mir-7068 mmu-mir-6975 mmu-mir-669a-10 mmu-mir-362 mmu-mir-1249 mmu-mir-12180 mmu-mir-343 mmu-mir-7658 mmu-mir-669p-2
mmu-mir-678
